microRNA: hsa-miR-510
Species: Homo sapiens
Database: miRecords validated targets

Validated targets (2):
- HTR3E (5-hydroxytryptamine receptor 3E): PMID 18614545
- SPDEF (SAM pointed domain containing ETS transcription factor): PMID 18922924
